Organism: Homo sapiens
Source: miEAA, GO Annotations indirect mature

microRNAs (151):
hsa-let-7b-5p, hsa-miR-1-3p, hsa-miR-106a-3p, hsa-miR-106a-5p, hsa-miR-106b-3p, hsa-miR-106b-5p, hsa-miR-107, hsa-miR-122-5p, hsa-miR-124-3p, hsa-miR-128-3p, hsa-miR-1291, hsa-miR-1304-3p, hsa-miR-1322, hsa-miR-138-1-3p, hsa-miR-138-5p, hsa-miR-142-5p, hsa-miR-145-5p, hsa-miR-148b-3p, hsa-miR-151a-3p, hsa-miR-153-5p, hsa-miR-155-5p, hsa-miR-16-5p, hsa-miR-17-5p, hsa-miR-186-5p, hsa-miR-18a-5p,
hsa-miR-18b-5p, hsa-miR-1910-3p, hsa-miR-196a-5p, hsa-miR-199a-5p, hsa-miR-199b-5p, hsa-miR-200c-5p, hsa-miR-20a-5p, hsa-miR-20b-5p, hsa-miR-21-5p, hsa-miR-210-3p, hsa-miR-216a-3p, hsa-miR-217-5p, hsa-miR-218-5p, hsa-miR-22-3p, hsa-miR-221-3p, hsa-miR-24-3p, hsa-miR-2682-5p, hsa-miR-26b-5p, hsa-miR-27a-3p, hsa-miR-27b-3p, hsa-miR-299-5p, hsa-miR-3074-3p, hsa-miR-3121-3p, hsa-miR-3126-5p, hsa-miR-3128,
hsa-miR-3135b, hsa-miR-3160-3p, hsa-miR-3180-5p, hsa-miR-324-5p, hsa-miR-329-3p, hsa-miR-329-5p, hsa-miR-335-5p, hsa-miR-338-3p, hsa-miR-33a-5p, hsa-miR-34b-5p, hsa-miR-3609, hsa-miR-3612, hsa-miR-362-3p, hsa-miR-3652, hsa-miR-3662, hsa-miR-3667-3p, hsa-miR-3668, hsa-miR-3680-5p, hsa-miR-3681-3p, hsa-miR-3941, hsa-miR-424-5p, hsa-miR-4282, hsa-miR-429, hsa-miR-433-3p, hsa-miR-4418,
hsa-miR-4430, hsa-miR-4443, hsa-miR-4446-3p, hsa-miR-4448, hsa-miR-4463, hsa-miR-4464, hsa-miR-4470, hsa-miR-4487, hsa-miR-4492, hsa-miR-4498, hsa-miR-4499, hsa-miR-449c-5p, hsa-miR-4639-3p, hsa-miR-4662a-5p, hsa-miR-4691-5p, hsa-miR-4717-3p, hsa-miR-4721, hsa-miR-4735-3p, hsa-miR-4748, hsa-miR-4789-3p, hsa-miR-4798-3p, hsa-miR-4799-5p, hsa-miR-494-3p, hsa-miR-497-3p, hsa-miR-5001-5p,
hsa-miR-5008-5p, hsa-miR-5089-3p, hsa-miR-509-3-5p, hsa-miR-509-5p, hsa-miR-5094, hsa-miR-5193, hsa-miR-519c-3p, hsa-miR-519d-3p, hsa-miR-520a-5p, hsa-miR-525-5p, hsa-miR-548ah-5p, hsa-miR-550b-3p, hsa-miR-558, hsa-miR-5590-5p, hsa-miR-5681b, hsa-miR-5692a, hsa-miR-576-3p, hsa-miR-589-3p, hsa-miR-603, hsa-miR-625-3p, hsa-miR-650, hsa-miR-6511a-5p, hsa-miR-660-3p, hsa-miR-6734-3p, hsa-miR-6749-3p,
hsa-miR-6755-5p, hsa-miR-6758-5p, hsa-miR-6775-3p, hsa-miR-6792-3p, hsa-miR-6806-5p, hsa-miR-6807-3p, hsa-miR-6808-5p, hsa-miR-6815-3p, hsa-miR-6817-3p, hsa-miR-6856-5p, hsa-miR-6873-3p, hsa-miR-6873-5p, hsa-miR-6875-5p, hsa-miR-6893-5p, hsa-miR-7110-3p, hsa-miR-762, hsa-miR-7845-5p, hsa-miR-7976, hsa-miR-8055, hsa-miR-8485, hsa-miR-877-3p, hsa-miR-889-3p, hsa-miR-93-5p, hsa-miR-933, hsa-miR-935,
hsa-miR-940

microRNA set: regulation of transcription from RNA polymerase II promoter in response to oxidative stress (GO:0043619)
